ABLIM1
Homo sapiens, miEAA, miRTarBase mature

microRNAs (64):
- hsa-miR-3908
- hsa-miR-320a-3p
- hsa-miR-302e
- hsa-miR-34a-5p
- hsa-miR-499b-3p
- hsa-miR-152-3p
- hsa-miR-3918
- hsa-miR-4276
- hsa-miR-6838-3p
- hsa-miR-548c-3p
- hsa-miR-1226-3p
- hsa-miR-4703-5p
- hsa-miR-520b-3p
- hsa-miR-610
- hsa-miR-1306-5p
- hsa-miR-411-5p
- hsa-miR-603
- hsa-miR-6836-5p
- hsa-miR-6132
- hsa-miR-615-3p
- hsa-miR-520e-3p
- hsa-miR-335-5p
- hsa-miR-5581-3p
- hsa-miR-1281
- hsa-miR-331-3p
- hsa-miR-329-3p
- hsa-miR-222-3p
- hsa-miR-372-3p
- hsa-miR-302d-3p
- hsa-miR-660-3p
- hsa-miR-221-3p
- hsa-miR-4480
- hsa-miR-6845-3p
- hsa-miR-148b-3p
- hsa-miR-520a-3p
- hsa-miR-6895-5p
- hsa-miR-6758-3p
- hsa-miR-302c-3p
- hsa-miR-520c-3p
- hsa-miR-100-5p
- hsa-miR-153-3p
- hsa-miR-556-5p
- hsa-miR-216b-5p
- hsa-miR-520d-3p
- hsa-miR-512-3p
- hsa-miR-148a-3p
- hsa-miR-4766-3p
- hsa-miR-362-3p
- hsa-miR-3202
- hsa-miR-6727-3p
- hsa-miR-302a-3p
- hsa-miR-5193
- hsa-miR-4533
- hsa-miR-4763-3p
- hsa-miR-4540
- hsa-miR-302b-3p
- hsa-miR-122-5p
- hsa-miR-6891-3p
- hsa-miR-8485
- hsa-miR-499a-3p
- hsa-miR-373-3p
- hsa-miR-6072
- hsa-miR-3942-5p
- hsa-miR-1207-5p
